# hidradenitis suppurativa

Organism: Rattus norvegicus
Source: Alliance of Genome Resources disease annotations
Evidence codes: IEA electronic annotation

A hidradenitis that is characterized by chronic inflammation of the apocrine sweat glands, has symptom painful nodules, abscesses, sinus tract formation, scarring, erythema, pruritis, and pain, and has material basis in chronic inflammation of the apocrine sweat glands leading to recurrent folliculitis and an accompanying immune response that worsens inflammation.

Associated genes (6):
- Ncstn (nicastrin): implicated via orthology, IEA based on NCSTN (Hsa)
- Psen1 (presenilin 1): implicated via orthology, IEA based on PSEN1 (Hsa), psen1 (Dre)
- Cd163 (CD163 molecule): marker via orthology, IEA based on CD163 (Hsa)
- Lcn2 (lipocalin 2): marker via orthology, IEA based on LCN2 (Hsa)
- Psenen (presenilin enhancer gamma secretase subunit): implicated via orthology, IEA based on PSENEN (Hsa)
- Tnf (tumor necrosis factor): implicated via orthology, IEA based on TNF (Hsa)

Identifier: DOID:2280
Synonyms: acne inversa; acne inversas; suppurative hidradenitis
Parent terms: is a hidradenitis; is a Bacterial Skin Diseases; is a Suppuration
